Organism: Homo sapiens
Source: Harmonizome dataset COMPARTMENTS Experimental Protein Localization Evidence Scores
Set type: cellular component
Association: protein-cellular component associations by integrating evidence from experimental studies
Measurement: association by data aggregation

Genes (89):
TRPC7, FHL2, ENAH, PDLIM7, PXN, LRCH4, PLEC, HENMT1, TUT7, REXO2, CDH1, ZNF185, N4BP2, PRICKLE1, PPFIA1, TNC, SIKE1, PDLIM5, PNMA1, LIMA1, EBAG9, LASP1, LUC7L3, GCLM, ARAP2,
GPBP1L1, FCMR, VASP, USP40, MYO5A, MYH6, MYH7, IGFLR1, AATF, HSH2D, ZYX, BCAR1, EIF2B2, TIMCC, RAET1E, ILK, NAV1, COP1, RASAL2, PARVA, SENP1, ITGAV, CNTD1, TEKT2, C2CD4B,
SNX32, PLAAT1, TADA1, AJM1, NUP214, ABCB1, SLC4A7, ARL2, GPATCH2, SORBS1, SORBS3, EXD3, FCHSD2, FERMT2, LRRC7, SMIM11, FAM222A, GLRX3, AHDC1, TLN2, TLN1, SDC1, CORO2B, ERC1, MISP,
LMLN, KIF22, GIT1, LPP, TAS2R42, METTL27, MRPL44, TRIP6, LIG4, TMEM53, CARD6, UBOX5, FAF1, RTN4R

Gene list: anchoring junction
A cell junction that mechanically attaches a cell (and its cytoskeleton) to neighboring cells or to the extracellular matrix. (Gene Ontology, GO_0070161)
